Organism: Macaca mulatta
Source: Gene Ontology annotations
Aspect: molecular function
Evidence codes: IEA electronic annotation

Genes annotated directly (1):
- ABCC1 (ATP binding cassette subfamily C member 1): enables, IEA

Further genes annotated to more specific terms (6):
ABCB11, ABCD1, ABCG4, ABCG1, ABCC4, ABCC11

GO term: ATPase-coupled lipid transmembrane transporter activity
Enables the transfer of a solute or solutes from one side of a membrane to the other according to the reaction: ATP + H2O + lipid(in) = ADP + phosphate + lipid(out).
Identifier: GO:0034040
Synonyms: ATP-dependent lipid transmembrane transporter activity
Parent terms: is a ATPase-coupled transmembrane transporter activity; is a lipid transmembrane transporter activity
Child terms with annotated genes: ABC-type bile acid transporter activity (3); ABC-type fatty-acyl-CoA transporter activity (1); ABC-type sterol transporter activity (2)
